Meibomian gland atrophy
Mus musculus, Mouse Genome Informatics, Mammalian Phenotype annotations of single-gene genotypes

acquired diminution of the size of the sebaceous glands embedded in the tarsal plate of each eyelid, associated with wasting as from death and reabsorption of cells, diminished cellular proliferation, decreased cellular volume, pressure, ischemia, malnutrition, reduced function or malfunction, or hormonal changes

Identifier: MP:0001345
Synonyms: atrophic glandulae tarsales; atrophic meibomian glands; atrophic palpebral glands; atrophic tarsal glands
Parent terms: is a small Meibomian gland

Genes whose perturbation gives this phenotype (5):
- Bmal1 (basic helix-loop-helix ARNT like 1): Bmal1<tm1.2Shbi>/Bmal1<tm1.2Shbi> PMID:37117756
- Hr (Hr, lysine demethylase and nuclear receptor corepressor): Hr<rh>/Hr<rh> PMID:2458328
- Hsd3b6 (hydroxy-delta-5-steroid dehydrogenase, 3 beta- and steroid delta-isomerase 6): Hsd3b6<tm1.2Hokh>/Hsd3b6<tm1.2Hokh> PMID:37117756
- Scd1 (stearoyl-Coenzyme A desaturase 1): Scd1<tm1Ntam>/Scd1<tm1Ntam> PMID:11533264
- Soat1 (sterol O-acyltransferase 1): Soat1<tm1Ishi>/Soat1<tm1Ishi> PMID:10777503
